# negative regulation of T-helper 1 type immune response (GO:0002826)

Organism: Mus musculus
Source: miEAA, GO Annotations indirect mature

microRNAs (26):
- mmu-miR-3110-5p
- mmu-miR-466l-5p
- mmu-miR-290a-5p
- mmu-miR-292a-5p
- mmu-miR-466m-5p
- mmu-miR-466j
- mmu-miR-1199-5p
- mmu-miR-466k
- mmu-miR-466n-5p
- mmu-miR-466d-5p
- mmu-miR-5135
- mmu-miR-10a-5p
- mmu-miR-3089-5p
- mmu-miR-466i-5p
- mmu-miR-5125
- mmu-miR-3087-3p
- mmu-miR-706
- mmu-miR-1964-5p
- mmu-miR-1195
- mmu-miR-804
- mmu-miR-487b-3p
- mmu-miR-10b-5p
- mmu-miR-466h-5p
- mmu-miR-669m-5p
- mmu-miR-3471
- mmu-miR-339-5p
